Organism: Mus musculus
Source: Gene Ontology annotations
Aspect: molecular function
Evidence codes: IBA biological aspect of ancestor; IDA direct assay; IEA electronic annotation; ISO sequence orthology; ISS sequence or structural similarity

Genes annotated directly (10):
- Camsap1 (calmodulin regulated spectrin-associated protein 1): enables, ISS; IBA; ISO
- Camsap2 (calmodulin regulated spectrin-associated protein family, member 2): enables, IDA PMID:23169647; ISS; IBA; IEA; 1 more
- Camsap3 (calmodulin regulated spectrin-associated protein family, member 3): enables, IDA PMID:23169647; IDA PMID:24706919; IDA PMID:26715742; IDA PMID:28860385; 4 more
- Haus4 (HAUS augmin-like complex, subunit 4): enables, IBA
- Haus7 (HAUS augmin-like complex, subunit 7): enables, IBA
- Kansl3 (KAT8 regulatory NSL complex subunit 3): enables, ISS; IEA; ISO
- Macf1 (microtubule-actin crosslinking factor 1): enables, ISS; ISO
- Nin (ninein): enables, IDA (occurs in fibroblast) PMID:10934040
- Numa1 (nuclear mitotic apparatus protein 1): enables, ISS; IBA; IEA; ISO
- Tmod3 (tropomodulin 3): enables, ISO

Genes annotated directly: contributes to, IBA (5):
Tubgcp2, Tubgcp3, Tubgcp4, Tubgcp5, Tubgcp6

Shown not to apply (1):
- Cep290 (centrosomal protein 290): enables, ISS

GO term: microtubule minus-end binding
Binding to the minus end of a microtubule.
Identifier: GO:0051011
Parent terms: is a microtubule binding
